Set: Abnormal Sertoli Cell Morphology MP:0002784
Species: Mus musculus
Database: Enrichr library MGI Mammalian Phenotype Level 4 2024
Set type: genes associated with a phenotype
Resource: http://www.informatics.jax.org/

Genes (56):
Abca1 Abhd5 Acvr2a Adgrg1 Adra1b Agpat3 Amhr2 Amph Ar Arsa Aspm Cdk4 Cetn1 Clcn2 Cnot7 Ddr2 Dhh Dmrt1 Dmrtc2 Dnaja1 Elmo1 Fads2 Fancl Fndc3a Foxa3
Fshb Gata4 Gba2 Hmga1 Hmgb2 Hoxa10 Hsd17b3 Ift56 Inpp5b Katnal1 Kcnj6 Kit Klhl10 Knstrn Kpna6 Mad2l2 Map7 Mybl1 Ncoa2 Npepps Nr1h2 Orai1 Plekha5 Rad23b Rxrb
Serpina5 Sox3 Sox8 Stk35 Tex14 Ythdf2
